Gene set: PMC8656035-40001 2021 613 MOESM2 ESM.docx-66-ZNF117 ZNF117
Species: Homo sapiens
Database: Enrichr library Rummagene transcription factors
Study: PMC8656035
Set type: gene sets mined from supplementary tables of open-access papers
Resource: https://rummagene.com/

Genes (42):
MLXIPL, LIMK1, DNAJC2, SLC26A3, VKORC1L1, SAMD9L, PPP1R9A, NRCAM, CACNA2D1, RELN, TMEM243, ANKIB1, AUTS2, CYP3A43, TRRAP, SGCE, TBL2, HIP1, POR, NAMPT, PPP1R3A, ZSCAN21, CYP3A5, WNT2, RFC2,
ATXN7L1, ZNF655, ELAPOR2, ABCB1, PCLO, GAL3ST4, CDK6, COL1A2, POP7, MUC17, SEMA3C, PLOD3, SLC26A5, CFTR, ADAM22, BAZ1B, SDHAF3
